Pituitary Neoplasms
Homo sapiens, Comparative Toxicogenomics Database

Identifier: MESH:D010911

Marker or mechanism genes (6):
- DRD2 (dopamine receptor D2): PMID 12727942
- CDKN1B (cyclin dependent kinase inhibitor 1B): PMID 16391232
- GH1 (growth hormone 1): PMID 19420816
- PRL (prolactin): PMID 2274009, 3498743, 6156259
- AGTR1 (angiotensin II receptor type 1): PMID 16977796
- IGF1 (insulin like growth factor 1): PMID 1611713

Therapeutic target genes (1):
- PRL (prolactin): PMID 2274009, 3498743, 6156259
